Disease: familial hyperinsulinemic hypoglycemia 7
Species: Danio rerio
Database: Alliance of Genome Resources disease annotations
Description: A hyperinsulinemic hypoglycemia characterized by autosomal dominant inheritance of postexercise hypoglycemia with marked hyperinsulinism that has material basis in mutation in the SLC16A1 gene on chromosome 1p13.2.
Identifier: DOID:0070214
Synonyms: EIHI; exercise-induced hyperinsulinemic hypoglycemia; exercise-induced hyperinsulinism; HHF7; hyperinsulinism due to monocarboxylate transporter 1 deficiency; hyperinsulinism due to SLC16A1 deficiency
Parent terms: is a autosomal dominant disease; is a hyperinsulinemic hypoglycemia
Evidence codes: IEA electronic annotation

Associated genes (3):
- ctns (cystinosin, lysosomal cystine transporter): implicated via orthology, IEA based on ERS1 (Sce)
- slc16a1a (solute carrier family 16 member 1a): implicated via orthology, IEA based on SLC16A1 (Hsa)
- slc16a1b (solute carrier family 16 member 1b): implicated via orthology, IEA based on SLC16A1 (Hsa)
